GO term: tRNA processing
Species: Canis lupus familiaris
Database: Gene Ontology annotations
Description: The process in which a pre-tRNA molecule is converted to a mature tRNA, ready for addition of an aminoacyl group.
Identifier: GO:0008033
Synonyms: tRNA maturation
Parent terms: is a RNA processing; is a tRNA metabolic process
Child terms with annotated genes: tRNA splicing, via endonucleolytic cleavage and ligation (11); tRNA modification (86); tRNA 3'-end processing (7); mitochondrial tRNA processing (11); tRNA 5'-end processing (14)
Aspect: biological process
Evidence codes: IBA biological aspect of ancestor; IEA electronic annotation

Genes annotated directly (4):
- RPP30 (ribonuclease P/MRP subunit p30): involved in, IEA; IBA
- TRDMT1 (tRNA aspartic acid methyltransferase 1): involved in, IBA
- TRMT1 (tRNA methyltransferase 1): involved in, IEA; IBA
- TRMT1L (tRNA methyltransferase 1 like): involved in, IEA; IBA

Genes annotated directly: involved in, IBA; IEA (4):
POP7, TSEN2, ADAT1, SSB

Genes annotated directly: involved in, IEA (29):
ELAC2, DUS2, DUS3L, Canis lupus familiaris (dog) Nuclear RNase P (ENSCAFG00000028119.2, ENSCAFG00030001406.1, ENSCAFG00040000415.1, ENSCAFG00845018452.1), POP4, LOC479708, PRORP, DUS4L, DUS1L, TRPT1, TRMT11, MTO1, METTL1, FTSJ1, CTU1, Canis lupus familiaris (dog) Nuclear RNase P (ENSCAFG00000047221.2, ENSCAFG00030006601.1, ENSCAFG00040020513.1, ENSCAFG00845009468.1), TRNT1, TRIT1, Canis lupus familiaris (dog) Nuclear RNase P (ENSCAFG00000051571.1, ENSCAFG00030008943.1, ENSCAFG00040008957.1, ENSCAFG00845021682.1), POP5, RPPH1, TRMU, Canis lupus familiaris (dog) Nuclear RNase P (ENSCAFG00000027967.2, ENSCAFG00845008932.1), THG1L, TRMT10C,
TRMT13, TSLIG1, Canis lupus familiaris (dog) Nuclear RNase P (ENSCAFG00000027680.3, ENSCAFG00030012940.1, ENSCAFG00040020451.1, ENSCAFG00845026457.1), POP1

Complexes and other annotated entities (3):
- familiaris (dog) Nuclear RNase P (ENSCAFG00030011888.1): involved in, IEA
- familiaris (dog) Nuclear RNase P (ENSCAFG00040008817.1): involved in, IEA
- familiaris (dog) RNase P RNA: involved in, IEA

Further genes annotated to more specific terms (83):
- A0A8I3MW03
- A0A8I3NFT6
- A0A8I3Q0Z9
- A0A8I3RV63
- ADAT2 (adenosine deaminase tRNA specific 2)
- ALKBH1 (alkB homolog 1, histone H2A dioxygenase)
- ALKBH8 (alkB homolog 8, tRNA methyltransferase)
- BCDIN3D (BCDIN3 domain containing RNA methyltransferase)
- CDK5RAP1 (CDK5 regulatory subunit associated protein 1)
- CDKAL1 (CDK5 regulatory subunit associated protein 1 like 1)
- CLP1 (cleavage factor polyribonucleotide kinase subunit 1)
- CTU2 (cytosolic thiouridylase subunit 2)
- DALRD3 (DALR anticodon binding domain containing 3)
- DDX1 (DEAD-box helicase 1)
- DTWD1 (DTW domain containing 1)
- DTWD2 (DTW domain containing 2)
- ELAC1 (elaC ribonuclease Z 1)
- ELP1 (elongator acetyltransferase complex subunit 1)
- ELP2 (elongator acetyltransferase complex subunit 2)
- ELP3 (elongator acetyltransferase complex subunit 3)
- ELP4 (elongator acetyltransferase complex subunit 4)
- ELP5 (elongator acetyltransferase complex subunit 5)
- ELP6 (elongator acetyltransferase complex subunit 6)
- GTPBP3 (GTP binding protein 3, mitochondrial)
- HSD17B10 (hydroxysteroid 17-beta dehydrogenase 10)
- LAGE3 (L antigen family member 3)
- LOC100683646 (EKC/KEOPS complex subunit LAGE3-like)
- LOC119868259 (EKC/KEOPS complex subunit LAGE3-like)
- LOC486757 (ribonuclease P protein subunit p25-like protein)
- LOC612605 (EKC/KEOPS complex subunit LAGE3-like)
- MOCS3 (molybdenum cofactor synthesis 3)
- MPST (mercaptopyruvate sulfurtransferase)
- MTFMT (mitochondrial methionyl-tRNA formyltransferase)
- NAT10 (N-acetyltransferase 10)
- NSUN2 (NOP2/Sun RNA methyltransferase 2)
- NSUN3 (NOP2/Sun RNA methyltransferase 3)
- NSUN6 (NOP2/Sun RNA methyltransferase 6)
- OSGEP (O-sialoglycoprotein endopeptidase)
- OSGEPL1 (O-sialoglycoprotein endopeptidase like 1)
- PTCD1 (pentatricopeptide repeat domain 1)
- PUS1 (pseudouridine synthase 1)
- PUS10 (pseudouridine synthase 10)
- PUS3 (pseudouridine synthase 3)
- PUSL1 (pseudouridine synthase like 1)
- PYROXD1 (pyridine nucleotide-disulphide oxidoreductase domain 1)
- QNG1 (Q-nucleotide N-glycosylase 1)
- QTGAL (queuosine-tRNA galactosyltransferase)
- QTRT1 (queuine tRNA-ribosyltransferase catalytic subunit 1)
- QTRT2 (queuine tRNA-ribosyltransferase accessory subunit 2)
- RPP25 (ribonuclease P and MRP subunit p25)
- RPP38 (ribonuclease P/MRP subunit p38)
- RPP40 (ribonuclease P/MRP subunit p40)
- RPUSD2 (RNA pseudouridine synthase domain containing 2)
- RPUSD4 (RNA pseudouridine synthase D4)
- RTCB (RNA 2',3'-cyclic phosphate and 5'-OH ligase)
- RTRAF (RNA transcription, translation and transport factor)
- SEPSECS (Sep (O-phosphoserine) tRNA:Sec (selenocysteine) tRNA synthase)
- SLC35F2 (solute carrier family 35 member F2)
- TARBP1 (tRNA guanosine 2 -O-methyltransferase TARBP1)
- THADA (THADA armadillo repeat containing)
- THUMPD1 (THUMP domain containing 1)
- THUMPD2 (THUMP domain containing 2)
- THUMPD3 (THUMP domain 3 tRNA guanosine methyltransferase)
- TP53RK (TP53 regulating kinase)
- TPRKB (TP53RK binding protein)
- TRMT10A (tRNA methyltransferase 10A)
- TRMT10B (tRNA methyltransferase 10B)
- TRMT112 (tRNA methyltransferase activator subunit 11-2)
- TRMT44 (tRNA methyltransferase 44 homolog)
- TRMT5 (tRNA methyltransferase 5)
- TRMT6 (tRNA methyltransferase 6 non-catalytic subunit)
- TRMT61A (tRNA methyltransferase 61A)
- TRMT9B (tRNA methyltransferase 9B (putative))
- TRUB1 (TruB pseudouridine synthase family member 1)
- TRUB2 (TruB pseudouridine synthase family member 2)
- TSEN15 (tRNA splicing endonuclease subunit 15)
- TSEN34 (tRNA splicing endonuclease subunit 34)
- TSEN54 (tRNA splicing endonuclease subunit 54)
- TYW5 (tRNA-yW synthesizing protein 5)
- URM1 (ubiquitin related modifier 1)
- WDR4 (WD repeat domain 4)
- WDR6 (WD repeat domain 6)
- YRDC (yrdC N6-threonylcarbamoyltransferase domain containing)
